Transcription factor: VSX1 (visual system homeobox 1)
Species: Homo sapiens
Database: ChEA3 tissue library, urinary
Content: genes co-expressed with the factor in samples of this tissue

Co-expressed genes (300):
USP26, TRABD2A, CLLU1, OR4F13P, ANKRD30B, AKNAD1, CHIAP2, CSMD3, TMPRSS12, TRIM64B, SYCP1, OR7E94P, OR4A14P, RP11-624J6.2, RP11-74M13.4, RP11-15G8.1, PRORY, RP5-1000K24.2, ACBD7, USH2A, CIMIP5, GRAMD4P3, ASZ1, CTC-441N14.4, FAM9B,
OPRM1, GYG2P1, AC008565.1, NPFFR1, HTN3, MYT1L, PRLHR, TRIM67, AGBL1, NWD1, RP11-402K9.1, ZC3H8, MAP1LC3C, IARS2P1, RP11-169L17.3, KIR3DX1, C8orf34, LDHAL6CP, EYS, HNRNPA1P40, VWC2, GABRG3, CFAP107, AC017081.1, AC017081.3,
FAM9C, CHRNB4, CTD-2206N4.4, C4orf36, RP11-805L22.2, POU5F1B, DDX53, CTCFL, RP11-460G11.2, RP1-274L7.4, HTRA4, IMPG2, REDIC1, AF111168.1, SLIRP-OT1, PDZD9, AGBL4, SULT1C5P, CFAP299, ZKSCAN3, TOGARAM2, MGAT4C, RP11-529A4.4, PCDHA4, MEFV,
GSG1, RP11-407P18.1, KIAA2012, KCNA7, PPP5D1P, RPL29P25, WDR64, RP11-526D8.7, RP11-307A17.2, OR7D2, CTC-539A10.7, RP11-111M22.2, OTUD6A, LDHBP1, RP11-153I24.5, HTN1, NOS2P3, KCTD19, SEC14L5, OLA1P3, VSTM1, SPINK9, RP11-566K19.12, GLIPR1L2, GALR1,
MGAT4EP, RP11-153M7.3, SLC24A4, GUSBP5, DNTTIP2, PRR19, HERC2P8, RP11-203I2.2, PACRGL, XKR9, SNIP1, IHO1, FOXD4L5, GNRHR2, HOATZ, ADAM3A, USP29, TVP23A, RP11-231P20.6, GVQW1, SLC4A8, HERC2P5, RP11-386I23.1, CEACAM22P, CFAP92,
RP11-809N15.3, KIF6, RP3-403A15.5, CFAP54, DCDC1, ASMT, C1orf141, ZNF665, TBC1D8B, CRYBB2P1, WHAMMP2, FAM186A, ANKUB1, LDLRAD1, PABPC1P8, TRPM8, GABRA6, ANKRD45, LPAL2, TCF23, TOPAZ1, MOGAT3, PARP15, LINC02898, RP11-455G16.1,
FADS6, PGM5P2, ACTL11P, CYSLTR1, CFAP221, DPY19L2P2, TOPORSLP, GPR26, EPPIN, RP11-730A19.5, ANKRD20A8P, TMEM212, ZG16, RP11-471G13.5, LGI1, CORIN, EFCAB6, FABP2, KLRD1, EPS15P1, GOLGA6L22, SLC27A5, LRRTM4, RGSL1, ARHGAP22,
KCNE4, GJD4, RP11-638I8.1, CCDC127, CCDC30, RP1-217P22.2, XKR4, CCDC27, SLC26A8, AC010886.2, LRRC37A5P, RP11-10O17.1, RBM22P2, GRAMD4P7, PCDHA9, ANAPC1P1, DRD5P1, SAG, RPLP0P2, SCRN3, HELB, TTC16, LCN15, MOBP, CYB5R5,
HCN1, CSMD2, DNAJB7, DNAH9, AP000705.8, CHST6, GRM7, CELP, AC008072.1, ZP2, KCNMB3, RP11-310N16.1, FLACC1, DNAH3, TRPM1, AP4S1, OR4G1P, SERPINA10, ZNF843, EFHB, TMEM182, ZNF169, ELOCP33, TSPAN19, ASB3,
PATE4, OR4G3P, PDE6A, ZNF705G, TM4SF20, SULT1B1, CCDC158, C4BPB, ST8SIA5, EFCAB5, NLRP8, CCDC122, ST18, TMEM236, RBM22P6, LIPT1, CCDC73, C2orf81, RP11-266L9.1, POLN, STK31, OPRD1, DYDC1, SLFN12L, ZNF788P,
KCNV1, GRM6, PCSK2, WDR5B, NANOGNB, RP11-58E21.1, GPR82, L2HGDH, IL23R, ZNF492, SPATA31D5P, ADGRG4, BBS5, PABIR3, AC063976.7, C12orf76, MS4A13, COL28A1, CNGB1, ABCA17P, SLCO1A2, MED9, RP11-586D19.1, AC004076.7, PCDH11Y,
SVOP, ADAMTSL3, ZNF774, AC008132.13, LCTL, RP1-34L19.1, MS4A10, LRTOMT, TMEM239, VNN3P, FTO, ADCY2, TCTN1, OR4C16, GRM4, OR4C11, COL20A1, STK3, GDPD4, RBMXL3, ADAM30, CD160, RP1-76C18.1, SPATA31D1, SEPTIN14
